# Creb3l3 (cAMP responsive element binding protein 3-like 3)

Organism: Mus musculus
Source: TFLink, small- and large-scale evidence

Targets (2):
Hamp, Smurf1
